stem cell differentiation
Xenopus laevis, Gene Ontology annotations

The process in which a relatively unspecialized cell acquires specialized features of a stem cell. A stem cell is a cell that retains the ability to divide and proliferate throughout life to provide progenitor cells that can differentiate into specialized cells.

Identifier: GO:0048863
Parent terms: is a cell differentiation
Child terms with annotated genes: cardioblast differentiation (2); neural crest cell differentiation (49); stem cell development (28); stem cell fate commitment (20); hematopoietic stem cell differentiation (1); mesenchymal stem cell differentiation (2)
Aspect: biological process
Evidence codes: IEA electronic annotation

Genes annotated directly (2):
- dll3.L (delta like canonical Notch ligand 3 L homeolog): acts upstream of or within, IEA
- notch2.S (notch 2 S homeolog): acts upstream of or within, IEA

Further genes annotated to more specific terms (54):
- wnt11.S (Wnt family member 11 S homeolog)
- kmt2d.L (lysine methyltransferase 2D L homeolog)
- stat3.L (signal transducer and activator of transcription 3 gene 1 L homeolog)
- stat3.2.L (signal transducer and activator of transcription 3, gene 2 L homeolog)
- pef1.L (penta-EF-hand domain containing 1 L homeolog)
- fbxl17.L (F-box and leucine-rich repeat protein 17 L homeolog)
- meis1.S (Meis homeobox 1 S homeolog)
- fgf8.L (fibroblast growth factor 8 L homeolog)
- adam11.L (ADAM metallopeptidase domain 11 L homeolog)
- grem1.L (gremlin 1, DAN family BMP antagonist L homeolog)
- foxd1.L (forkhead box D1 L homeolog)
- zic2.S (Zic family member 2 S homeolog)
- pwwp2b.L (PWWP domain containing 2B L homeolog)
- srf.S (serum response factor S homeolog)
- phactr4.S (phosphatase and actin regulator 4 S homeolog)
- pwwp2a.S (PWWP domain containing 2A S homeolog)
- phactr4.L (phosphatase and actin regulator 4 L homeolog)
- zic2.L (Zic family member 2 L homeolog)
- irx1.L (iroquois homeobox 1 L homeolog)
- sdc4.L (syndecan 4 L homeolog)
- tshz1.L (teashirt zinc finger homeobox 1 L homeolog)
- srf.L (serum response factor L homeolog)
- gdnf.L (glial cell derived neurotrophic factor L homeolog)
- irx1.S (iroquois homeobox 1 S homeolog)
- pwwp2b.S (PWWP domain containing 2B S homeolog)
- nt5e.L (5'-nucleotidase, ecto (CD73) L homeolog)
- gja1.L (gap junction protein alpha 1 L homeolog)
- alcam.L (activated leukocyte cell adhesion molecule L homeolog)
- wnt3a.S (Wnt family member 3A S homeolog)
- btf3.S (basic transcription factor 3 S homeolog)
- tes.L (testin LIM domain protein L homeolog)
- foxd3.S (forkhead box D3 S homeolog)
- snai2.L (snail family transcriptional repressor 2 L homeolog)
- pbx1.S (pre-B-cell leukemia homeobox 1 S homeolog)
- snai1.S (snail family zinc finger 1 S homeolog)
- limd1.L (LIM domains containing 1 L homeolog)
- pax7.L (paired box 7 L homeolog)
- fzd3.L (frizzled class receptor 3 L homeolog)
- pax3.L (paired box 3 L homeolog)
- batf.L (basic leucine zipper transcription factor, ATF-like L homeolog)
- wnt11b.L (wingless-type MMTV integration site family, member 11B L homeolog)
- hic1.L (hypermethylated in cancer 1 L homeolog)
- zic1.S (Zic family zinc finger 1 S homeolog)
- pax7.S (paired box 7 S homeolog)
- wtip.S (WT1 interacting protein S homeolog)
- klhl12.L (kelch like family member 12 L homeolog)
- wnt1.L (Wnt family member 1 L homeolog)
- foxd3.L (forkhead box D3 L homeolog)
- pax3.S (paired box 3 S homeolog)
- elp3.L (elongator acetyltransferase complex subunit 3 L homeolog)
- snai2.S (snail family transcriptional repressor 2 S homeolog)
- kbtbd8.L (kelch repeat and BTB (POZ) domain containing 8 L homeolog)
- wnt8a.L (Wnt family member 8A L homeolog)
- kbtbd8.S (kelch repeat and BTB (POZ) domain containing 8 S homeolog)
